Organism: Saccharomyces cerevisiae S288C
Source: Alliance of Genome Resources disease annotations
Evidence codes: IEA electronic annotation

Associated genes (1):
- YHP1 (Yhp1p): implicated via orthology, IEA based on ARX (Hsa)

Disease: non-syndromic X-linked intellectual disability ARX-related
A non-syndromic X-linked intellectual disability characterized by moderate to profound intellectual disability with variable additional features that has material basis in hemizygous mutation in ARX on chromosome Xp21.3.
Identifier: DOID:0112021
Synonyms: ARX-related intellectual disability; INTELLECTUAL DISABILITY, X-LINKED, WITH OR WITHOUT SEIZURES, ARX-RELATED; MRX29; MRX32; MRX33; MRX38
Parent terms: is a non-syndromic X-linked intellectual disability; is a X-linked recessive disease
